Organism: Homo sapiens
Source: miEAA, NPInter mature

microRNAs (3):
- hsa-miR-143-3p
- hsa-miR-4770
- hsa-miR-6088

microRNA set: AP001007.1
